axis elongation
Homo sapiens, Harmonizome dataset GO Biological Process Annotations 2015

The developmental growth that results in the elongation of a line that defines polarity or symmetry in an anatomical structure. (Gene Ontology, GO_0003401)

Link: http://amigo.geneontology.org/amigo/term/GO:0003401
Set type: biological process

Genes (17):
- BMP4 (bone morphogenetic protein 4)
- TMTC3 (transmembrane O-mannosyltransferase targeting cadherins 3)
- SHH (sonic hedgehog signaling molecule)
- WNT3A (Wnt family member 3A)
- RDH10 (retinol dehydrogenase 10)
- TGFB1 (transforming growth factor beta 1)
- MED12 (mediator complex subunit 12)
- ESR1 (estrogen receptor 1)
- FGFR2 (fibroblast growth factor receptor 2)
- LRP6 (LDL receptor related protein 6)
- TNC (tenascin C)
- HOXD13 (homeobox D13)
- FGF1 (fibroblast growth factor 1)
- SPRY2 (sprouty RTK signaling antagonist 2)
- SPRY1 (sprouty RTK signaling antagonist 1)
- FGF10 (fibroblast growth factor 10)
- PTK7 (protein tyrosine kinase 7 (inactive))
